COX5B
Homo sapiens, miEAA, NPInter mature

microRNAs (30):
- hsa-miR-130a-3p
- hsa-miR-130b-3p
- hsa-miR-143-3p
- hsa-miR-148a-3p
- hsa-miR-148b-3p
- hsa-miR-152-3p
- hsa-miR-186-3p
- hsa-miR-22-3p
- hsa-miR-23c
- hsa-miR-28-3p
- hsa-miR-301a-3p
- hsa-miR-301b-3p
- hsa-miR-3065-3p
- hsa-miR-3120-3p
- hsa-miR-3184-3p
- hsa-miR-32-3p
- hsa-miR-3666
- hsa-miR-370-3p
- hsa-miR-423-5p
- hsa-miR-4295
- hsa-miR-454-3p
- hsa-miR-4644
- hsa-miR-4770
- hsa-miR-519a-3p
- hsa-miR-519b-3p
- hsa-miR-519c-3p
- hsa-miR-600
- hsa-miR-6088
- hsa-miR-764
- hsa-miR-875-3p
